Organism: Rattus norvegicus
Source: Rat Genome Database disease ontology annotations
Evidence codes: ISO sequence orthology

Genes annotated directly (1):
- Hmgb3 (high mobility group box 3): ISO from OMIM; ISO from ClinVar PMID:25741868

Disease: syndromic microphthalmia 13
A syndromic microphthalmia characterized by colobomatous microphthalmia, microcephaly, short stature, and psychomotor retardation that has material basis in mutation in the HMGB3 gene on chromosome Xq28.
Identifier: DOID:0111811
Synonyms: colobomatous microphthalmia with microcephaly, short stature, and psychomotor retardation; MAINE MICROPHTHALMOS; MCOPS13; X-linked colobomatous microphthalmia-microcephaly-intellectual disability-short stature syndrome
Parent terms: is a X-linked monogenic disease; is a syndromic microphthalmia; is a microcephaly
